Organism: Homo sapiens
Source: LncTarD

Targets, other relation (1):
- SRSF2 (serine and arginine rich splicing factor 2): Sinonasal squamous cell carcinoma, interact with protein, cell proliferation(+);cell invasion(+); PMID 32039035

Regulator (lncRNA or gene): AC091729.7 (CHLSN antisense RNA 1)
